SCN2B
Homo sapiens, Enrichr library BioPlex 2017

Set type: proteins that physically interact with the named protein or belong to its complex
Resource: http://bioplex.hms.harvard.edu/

Genes (58):
- ATR (ATR checkpoint kinase)
- C4A (complement C4A (Chido/Rodgers blood group))
- CAND2 (cullin associated and neddylation dissociated 2 (putative))
- CDS1 (CDP-diacylglycerol synthase 1)
- CIP2A (cellular inhibitor of PP2A)
- COG1 (component of oligomeric golgi complex 1)
- COG2 (component of oligomeric golgi complex 2)
- COG3 (component of oligomeric golgi complex 3)
- COG6 (component of oligomeric golgi complex 6)
- COMMD2 (COMM domain containing 2)
- DIAPH3 (diaphanous related formin 3)
- DNM1 (dynamin 1)
- DNM2 (dynamin 2)
- DNM3 (dynamin 3)
- EXOC5 (exocyst complex component 5)
- EXOC6 (exocyst complex component 6)
- EXOC6B (exocyst complex component 6B)
- EXOC7 (exocyst complex component 7)
- FAM114A2 (family with sequence similarity 114 member A2)
- FASTKD1 (FASTK mitochondrial RNA regulator 1)
- FOCAD (focadhesin)
- GPN3 (GPN-loop GTPase 3)
- GSDME (gasdermin E)
- HEATR3 (HEAT repeat containing 3)
- HIP1R (huntingtin interacting protein 1 related)
- HUS1 (HUS1 checkpoint clamp component)
- INTS2 (integrator complex subunit 2)
- IPO11 (importin 11)
- ITPK1 (inositol-tetrakisphosphate 1-kinase)
- KNTC1 (kinetochore associated 1)
- MTOR (mechanistic target of rapamycin kinase)
- OPA1 (OPA1 mitochondrial dynamin like GTPase)
- ORC5 (origin recognition complex subunit 5)
- PDS5A (PDS5 cohesin associated factor A)
- PDS5B (PDS5 cohesin associated factor B)
- PTPRD (protein tyrosine phosphatase receptor type D)
- PTPRF (protein tyrosine phosphatase receptor type F)
- RBFA (ribosome binding factor A)
- RIF1 (replication timing regulatory factor 1)
- RNF213 (ring finger protein 213)
- RRP1 (ribosomal RNA processing 1)
- SIRAL1 (SIR2 antiphage like 1)
- SLC25A51 (solute carrier family 25 member 51)
- SLC39A11 (solute carrier family 39 member 11)
- TARBP1 (tRNA guanosine 2 -O-methyltransferase TARBP1)
- TBCD (tubulin folding cofactor D)
- THADA (THADA armadillo repeat containing)
- TNPO2 (transportin 2)
- TNPO3 (transportin 3)
- TTI1 (TELO2 interacting protein 1)
- TUBB3 (tubulin beta 3 class III)
- UBE3C (ubiquitin protein ligase E3C)
- USO1 (USO1 vesicle transport factor)
- UTP20 (UTP20 small subunit processome component)
- VPS28 (VPS28 subunit of ESCRT-I)
- XPO4 (exportin 4)
- XPO6 (exportin 6)
- XPO7 (exportin 7)
